Organism: Xenopus tropicalis
Source: Alliance of Genome Resources disease annotations
Evidence codes: IEA electronic annotation

Associated genes (1):
- dnah9 (dynein, axonemal, heavy chain 9): implicated via orthology, IEA based on DNAH9 (Hsa)

Disease: primary ciliary dyskinesia 40
A primary ciliary dyskinesia characterized by a subtle defect in the bend of the distal portion of the cilia, reduced ciliary clearance in-vitro, relatively mild respiratory phenotype and laterality defects in all reported patients that has material basis in homozygous or compound heterozygous mutation in the DNAH9 gene on chromosome 17p12.
Identifier: DOID:0111853
Synonyms: CILD40; DNAH9-RELATED CONDITION; DNAH9-RELATED DISORDERS; primary ciliary dyskinesia 40 with or without situs inversus
Parent terms: is a autosomal recessive disease; is a primary ciliary dyskinesia
